# Sema4D in semaphorin signaling

Organism: Homo sapiens
Source: Harmonizome dataset Reactome Pathways 2024
Set type: pathway
Association: protein-pathway associations from curated pathways
Measurement: association by literature curation

Genes (24):
- ARHGAP35 (Rho GTPase activating protein 35)
- ARHGEF11 (Rho guanine nucleotide exchange factor 11)
- ARHGEF12 (Rho guanine nucleotide exchange factor 12)
- ERBB2 (erb-b2 receptor tyrosine kinase 2)
- LIMK1 (LIM domain kinase 1)
- LIMK2 (LIM domain kinase 2)
- MET (MET proto-oncogene, receptor tyrosine kinase)
- MYH10 (myosin heavy chain 10)
- MYH11 (myosin heavy chain 11)
- MYH14 (myosin heavy chain 14)
- MYH9 (myosin heavy chain 9)
- MYL12B (myosin light chain 12B)
- MYL6 (myosin light chain 6)
- MYL9 (myosin light chain 9)
- PLXNB1 (plexin B1)
- RAC1 (Rac family small GTPase 1)
- RHOA (ras homolog family member A)
- RHOB (ras homolog family member B)
- RHOC (ras homolog family member C)
- RND1 (Rho family GTPase 1)
- ROCK1 (Rho associated coiled-coil containing protein kinase 1)
- ROCK2 (Rho associated coiled-coil containing protein kinase 2)
- RRAS (RAS related)
- SEMA4D (semaphorin 4D)

Link: https://reactome.org/PathwayBrowser/#/R-HSA-400685
